Neoplasms Squamous Cell
Homo sapiens, miEAA, miRWalk Diseases mature

microRNAs (1):
hsa-miR-296-5p
